GO term: positive regulation of transcription by RNA polymerase II
Species: Gallus gallus
Database: Gene Ontology annotations
Description: Any process that activates or increases the frequency, rate or extent of transcription from an RNA polymerase II promoter.
Identifier: GO:0045944
Synonyms: activation of transcription from RNA polymerase II promoter; positive regulation of transcription from Pol II promoter; positive regulation of transcription from RNA polymerase II promoter; stimulation of transcription from RNA polymerase II promoter; up regulation of transcription from RNA polymerase II promoter; up-regulation of transcription from RNA polymerase II promoter
Parent terms: is a regulation of transcription by RNA polymerase II; is a positive regulation of DNA-templated transcription
Regulates: positively regulates transcription by RNA polymerase II
Child terms with annotated genes: carbon catabolite activation of transcription from RNA polymerase II promoter (3); positive regulation of transcription of Notch receptor target (4); positive regulation of transcription elongation by RNA polymerase II (14); positive regulation of transcription initiation by RNA polymerase II (30); positive regulation of snRNA transcription by RNA polymerase II (2)
Aspect: biological process
Evidence codes: IBA biological aspect of ancestor; IDA direct assay; IEA electronic annotation; IGI genetic interaction; IMP mutant phenotype; ISA sequence alignment; ISS sequence or structural similarity; NAS non-traceable author statement

Genes annotated directly (28):
- ATVR1 (serine/threonine-protein kinase receptor): involved in, IEA; ISA PMID:10885742
- CEBPA (CCAAT/enhancer binding protein alpha): involved in, IDA (happens during cell quiescence) PMID:10409760
- CEBPB (CCAAT/enhancer binding protein beta): involved in, IDA (happens during cell quiescence) PMID:10409760
- CHUK (component of inhibitor of nuclear factor kappa B kinase complex): involved in, ISS; IBA
- EGR1 (early growth response 1): involved in, ISS; ISA PMID:9501495
- EN2 (engrailed homeobox 2): involved in, IDA PMID:12642491
- FGF8 (fibroblast growth factor 8): involved in, IGI with WNT3A PMID:12006981
- GATA3 (GATA binding protein 3): involved in, ISS; IBA; IEA
- HSF1 (heat shock transcription factor 1): involved in, IDA PMID:8972228; IEA; ISS
- HSF3 (heat shock factor protein 3): involved in, IDA PMID:8972228
- IRF8 (interferon regulatory factor 8): involved in, ISS; IEA
- ISL1 (ISL LIM homeobox 1): involved in, IEA; ISS; IBA
- JUN (Jun proto-oncogene, AP-1 transcription factor subunit): involved in, IBA; IEA; ISS
- MED1 (mediator complex subunit 1): involved in, ISS; IEA
- MEF2A (myocyte enhancer factor 2A): involved in, IEA; IBA; ISS
- MYF6 (myogenic factor 6): involved in, IDA PMID:8035824
- MYOD1 (myogenic differentiation 1): involved in, IDA PMID:8035824; IEA
- MYOG (myogenin): involved in, IDA PMID:8035824; IBA; IEA
- MYSM1 (Myb like, SWIRM and MPN domains 1): involved in, IBA; IEA; ISS
- NFE2L1 (nuclear factor, erythroid 2 like 1): involved in, ISS PMID:10601325; ISS PMID:11342101
- PITX2 (paired like homeodomain 2): involved in, IDA PMID:19850024
- RELA (RELA proto-oncogene, NF-kB subunit): involved in, IBA; ISS
- SOX2 (SRY-box 2): involved in, IMP PMID:7628452; IBA
- SRF (serum response factor): involved in, IEA; IBA; ISS
- TEF (TEF, PAR bZIP transcription factor): involved in, IDA PMID:1922023; IBA
- THRA (thyroid hormone receptor alpha): involved in, NAS PMID:1310350; IBA
- TP53 (tumor protein p53): involved in, IBA; ISS
- WNT3A (Wnt family member 3A): involved in, IGI with FGF8 PMID:12006981

Genes annotated directly: involved in, IBA (81):
A0A3Q2TXK2 A0A8V0X7S8 A0A8V0ZJ27 ABRA ASXL1 ASXL3 ATOH1 ATOH8 ATXN7 BCL11B BCL9 BCLAF1 BCLAF3 BHLHA15 BHLHE22 CCNK CWF19L1 DCAF6 GABPB1 GABPB2 GATA1 GMEB1 GMEB2 HNF4A HNF4beta
HNF4G HOXA4 HOXB4 KANSL3 KMT2C LDB1 LDB2 LOC419888 LOC769000 LPIN1 LPIN2 MCRS1 MED12 MED12L MED19 NEUROD4 NEUROG2 NFATC2 NPM1 NR1D1 NR1D2 OLIG2 OLIG3 PAXBP1 PBX4
PCBP2 PKNOX1 PKNOX2 PPRC1 PTMA RARB RXRA RXRG SBNO2 SMAD2 SMAD3 SMARCA1 SMARCA5 SMARCAD1 SOX14 SOX17 SOX3 SOX7 SREBF2 SS18L1 SSBP2 SSBP3 TAF3 TCF20 TFAP2D
TFAP4 THRAP3 THRB WWTR1 ZC4H2 ZFPM1

Genes annotated directly: involved in, IEA (436):
ATRX, KMT2A, IRF4, ZNFB3, ESRRG, NFYA, PROX1, APP, OGG1, SIRT2, PTF1A, TLR4, NR5A2, ARID3A, NLRC5, TAF7, WT1, METTL23, DAB2, FHOD1, SKAP1, TXK, TFCP2L1, FOXA1, HINFP,
KDM1A, BRD8, A0A8V0XN14, PLAGL2, HOXD8, ARHGEF2, NR1H4, MLLT10, HAND2, YBX1, CREBRF, NKRF, TMF1, A0A8V1A7R6, HOXD10, HEYL, NR4A3, SIRT1, IKZF3, NR4A1, ETV5, NKX2-2, ZBED1, FOXN4, MAF,
ELF3, A0A8V0XXN0, POU4F1, A0A8V0XHL7, RFXAP, USF1, JAG1, E2F2, MECOM, ATM, CDK12, BPTF, PAX5, ONECUT2, A0A8V0ZF74, GABPA, TAF9, ETS2, SOX9, PID1, MAFF, E2F3, HOXB3, BACH1, ITGA8,
WNT2, IRF2BPL, GDNF, AHR1A, NR3C1, HOXC10, MYCN, TCF7L2, PRDM2, PKD1, FOXO4, CEBPD, NDP, RPS6KA3, IRF1, DLL1, LOC101751669, PARP1, RUNX2, PRDM16, PLSCR1, MED1L, DAB2IP, GRHL2, LEO1,
ZNF711, AGO1, TBL1XR1, HOXA1, SNW1, MAFA, ATF2, BRD3, ATF7, ZNF593, E2F7, ZIC3, TOX, GAL, FOXJ1, GDF2, RX2, HOXD3, ASCL2, RAX, EOMES, FZD4, RFX6, STAT2, MSX1,
CHD6, GMNC, TLX1, ZC3H12A, TFEB, SALL1, E2F8, A0A8V0XX09, HES1, MC1R, CTR9, SOX8, FEZF2, YWHAB, MACC1, MYF5, GCM2, HEXB, NUCKS1, ATMIN, STAT6, GBX2, SFPQ, POU2F1, TOX2,
PLAG1, SERPINF2, BARHL1, GLI3, POMC, IL10, LOC101748577, BMPR1B, E2F5, TBX19, LMX1A, TBX21, NKX2-1, INO80, GPER1, TEAD3, LOC426821, CREB3L3, PRKDC, PRDM13, DMRT2, PTEN, ARX, CARF, ZNF131,
SOX30, CTCF, EGR3, BMPR2, STRA8, TFEC, PROX2, NFE2L2, CSRNP2, OGT, RUNX3, TRAF6, IRF6, AKNA, A0A8V1ADS8, NFYB, NOTCH1, TRIAP1, LOC107050199, JMJD6, USP16, FOXA2, MITF, LOC121110414, A0A8V0Z636,
PTPRN, PIK3R2, IQCE, MAPKAPK5, ZEB2, ELK4, TBX20, CEBPZ, KLF5, A0A8V0YCN1, CD81, GRHL3, FBLN5, RAX2, TMEM173, RHOQ, ZNF410, MAML1, POU4F2, IRF7, UBE2E1, NUFIP1, ATF4, PFKM, BMP6,
MTF1, NOTCH2, MBTPS2, SIX5, PGR, NKX6-3, FOXK2, E4F1, TNKS, FOXO1, KDM4C, NPAT, BCAS3, PPP3R1, GRHL1, CCDC160, MYC, BARHL2, ZFP91, MEOX2, ADCYAP1, ARNT, POU3F2, ESR1, PRRX1,
ETV4, NFKBIZ, OTX1, CYR61, PRKD1, HOXB7, OTX2, BRCA1, MEOX1, SUPT4H1, EGLN1, RBM14, HOXB1, HCLS1, HSF2, SETX, EAF2, NCK1, TOX3, PAX2, HAND1, TWIST1, ZNF639, CDC73, EPCAM,
SMARCB1, NKX2-5, RORB, WBP2, SIX3, FOS, FZD1, ITGB1BP1, LRP6, OSR1, HOXC13, DDX17, ZNF609, RNF220, PRDM12, GREM1, FOXN1, ELK3, KLF10, RREB1, HDAC1, LOC107051449, HOXC11, ZMIZ1, NFIA,
HIVEP1, AKAP8L, ZBTB18, HDAC3, IER5, STAT1, ITGA6, CDK13, CAMK1, ETS1, FOXJ2, ATF6B, MIXL1, TLR3, MYDGF, DDRGK1, ZNF76, HYAL2, LRP5, MED13L, RTRAF, DHX36, BMPR1A, MSGN1, A0A8V0YHD2,
TBX3, TBXT, NAMPTP1, PAF1, MAML3, AGO2, FOXM1, ELF5, RPRD1B, PAX6, GTF2I, NFIX, ELF1, MOSPD1, SFRP2, NHLH1, WWOX, IRF11, RGMA, NCOA7, ZBTB17, GALR2, GLIS1, PPARGC1A, KLF7,
RNASEL, NR2F2, GLIS2, HOXA5, ZBED4, RPS6KA5, ZFAT, CLOCK, NKX2-4, RFX2, EGFR, SREBF1, NHLH2, SP3, PHOX2B, RFX4, HRAS, TBX2, CRLF3, NR5A1, PIK3R1, RNF20, JAK2, FLI1, ZBTB7B,
SHOX, RFX5, RPS6KA1, DLX5, EBF2, DLX2, LOC112531072, ZNF395, CDX2, YY2, BMP5, TNIP2, FADD, RBPJ, TCF3, TCF12, CREB3L4, EHF, IGF1, CDK8, HOXA10, COPS5, UHRF1, ZBTB49, CSRNP1,
HOXB2, ARNT2, ECD, LOC107054982, LHX2, HIF1A, RGCC, A0A1D5P264, POU4F3, VEZF1, CREBZF, HDAC2, ZIC1, PKP1, MAML2, DVL1, SUPT5H, ZNF423, PARK2, CDK7, LHX4, LHX3, NR2E3, FOXI1, PLAGL1,
OVOL3, IRF5, HMGB2, FOSL2, RUNX1, RNF4, MAPK15, NKX3-1, A0A8V0YNK0, RBPJL, GCM1

Genes annotated directly: involved in, IEA; ISS (10):
E2F1 POU1F1 NFIB TBX5 CDK9 STAT3 INHBA ACTN4 HOXD13 GLI1

Genes annotated directly: involved in, IBA; IEA (87):
- LMO4 (LIM domain only 4)
- USF3 (upstream transcription factor family member 3)
- LIMO1 (LIM domain only 1)
- ZNF750 (zinc finger protein 750)
- AR (androgen receptor)
- NEUROD2 (neuronal differentiation 2)
- MEIS1 (Meis homeobox 1)
- NEUROD1 (neuronal differentiation 1)
- NR1I3 (nuclear receptor subfamily 1 group I member 3)
- HLF (HLF, PAR bZIP transcription factor)
- SOX1 (SRY-box 1)
- NRIP1 (nuclear receptor interacting protein 1)
- PPARGC1B (PPARG coactivator 1 beta)
- NFKB1 (nuclear factor kappa B subunit 1)
- GATA4 (GATA binding protein 4)
- GATA6 (GATA binding protein 6)
- NFKB2 (nuclear factor kappa B subunit 2)
- MKL2 (MKL1/myocardin like 2)
- REL (REL proto-oncogene, NF-kB subunit)
- GSX1 (GS homeobox 1)
- SOX12 (SRY-box 12)
- CTNNB1 (catenin beta 1)
- TFCP2 (transcription factor CP2)
- HOXD4 (homeobox D4)
- RFXANK (regulatory factor X associated ankyrin containing protein)
- EP300 (E1A binding protein p300)
- CCNT2 (cyclin T2)
- CREBBP (CREB binding protein)
- A0A8V0XY91
- NCOA3 (nuclear receptor coactivator 3)
- TFAP2C (transcription factor AP-2 gamma)
- POU2AF1 (POU class 2 homeobox associating factor 1)
- NFATC3 (nuclear factor of activated T-cells 3)
- A0A8V0YXK2
- CIITA (class II major histocompatibility complex transactivator)
- AKIRIN2 (akirin 2)
- FUBP3 (far upstream element binding protein 3)
- MYB (MYB proto-oncogene, transcription factor)
- JUP (junction plakoglobin)
- TET1 (tet methylcytosine dioxygenase 1)
- GATA5 (GATA binding protein 5)
- PRDM10 (PR domain 10)
- VDR (vitamin D (1,25- dihydroxyvitamin D3) receptor)
- KAT2A (lysine acetyltransferase 2A)
- HIPK2 (homeodomain interacting protein kinase 2)
- KAT2B (lysine acetyltransferase 2B)
- YAP1 (Yes associated protein 1)
- NCOA6 (nuclear receptor coactivator 6)
- KMT2D (lysine methyltransferase 2D)
- A0A8V0YYM3
- NEUROD6 (neuronal differentiation 6)
- MYBL2 (MYB proto-oncogene like 2)
- JUND (JunD proto-oncogene, AP-1 transcription factor subunit)
- MKL1 (megakaryoblastic leukemia (translocation) 1)
- BCL9L (BCL9 like)
- PPARA (peroxisome proliferator activated receptor alpha)
- NFAT5 (nuclear factor of activated T-cells 5)
- ASXL2 (additional sex combs like 2, transcriptional regulator)
- CHCHD2 (coiled-coil-helix-coiled-coil-helix domain containing 2)
- MAX (MYC associated factor X)
- MLXIPL (MLX interacting protein like)
- MLXIP (MLX interacting protein)
- GATA2 (GATA binding protein 2)
- TP53BP1 (tumor protein p53 binding protein 1)
- MYBL1 (MYB proto-oncogene like 1)
- ASCL1 (achaete-scute family bHLH transcription factor 1)
- MYOCD (myocardin)
- MEIS2 (Meis homeobox 2)
- SMARCA2 (SWI/SNF related, matrix associated, actin dependent regulator of chromatin, subfamily a, member 2)
- TET2 (tet methylcytosine dioxygenase 2)
- NCOA2 (nuclear receptor coactivator 2)
- A0A8V0ZEX7
- TP73 (tumor protein p73)
- NFATC1 (nuclear factor of activated T-cells 1)
- PPARG (peroxisome proliferator-activated receptor gamma)
- ATOH7 (atonal bHLH transcription factor 7)
- CCNC (cyclin C)
- SOX11 (SRY-box 11)
- NR1H3 (nuclear receptor subfamily 1 group H member 3)
- SMARCA4 (SWI/SNF related, matrix associated, actin dependent regulator of chromatin, subfamily a, member 4)
- TET3 (tet methylcytosine dioxygenase 3)
- SOX21 (SRY-box 21)
- ZFPM2 (zinc finger protein, FOG family member 2)
- ALX1 (ALX homeobox 1)
- CCNT1 (cyclin T1)
- HNRNPU (heterogeneous nuclear ribonucleoprotein U)
- SS18 (SS18, nBAF chromatin remodeling complex subunit)

Genes annotated directly: involved in, IEA; IBA (5):
ISL2, MEF2B, MEF2C, MEF2D, RARA

Genes annotated directly: involved in, ISS (10):
FGF1 ACTR3 MED17 TCF21 ACTR2 CDX1 AGRN TCF15 PSIP1 FOXD3

Complexes and other annotated entities (1):
- RXRalpha-TRalpha nuclear hormone receptor complex: involved in, NAS PMID:1310350

Further genes annotated to more specific terms (27):
- TAF8 (TATA-box binding protein associated factor 8)
- OCLN (occludin)
- PWWP2B (PWWP domain containing 2B)
- PAXIP1 (PAX interacting protein 1)
- ELL2 (elongation factor for RNA polymerase II 2)
- A0A8V1A2C3
- TAF2 (TATA-box binding protein associated factor 2)
- HNF1B (HNF1 homeobox B)
- MED14 (mediator complex subunit 14)
- CAND1 (cullin associated and neddylation dissociated 1)
- PPP1CA (protein phosphatase 1 catalytic subunit alpha)
- MED18 (mediator complex subunit 18)
- LOC107055444 (activated RNA polymerase II transcriptional coactivator p15-like)
- MED24 (mediator complex subunit 24)
- ZMYND8 (zinc finger MYND-type containing 8)
- LARP7 (La ribonucleoprotein domain family member 7)
- SUB1 (SUB1 regulator of transcription)
- HNF1A (HNF1 homeobox A)
- PSMC6 (proteasome 26S subunit, ATPase 6)
- MED16 (mediator complex subunit 16)
- TAF4 (TATA-box binding protein associated factor 4)
- TAF10 (TATA-box binding protein associated factor 10)
- WDR82 (WD repeat domain 82)
- TBP (TATA-box binding protein)
- MED4 (mediator complex subunit 4)
- A0A8V0X885
- TAF4B (TATA-box binding protein associated factor 4b)
